Organism: Homo sapiens
Source: miEAA, miRWalk GO mature

microRNAs (27):
hsa-miR-92a-3p, hsa-miR-19b-3p, hsa-miR-193b-3p, hsa-miR-760, hsa-miR-192-5p, hsa-miR-335-5p, hsa-miR-29c-3p, hsa-miR-186-5p, hsa-miR-320a-3p, hsa-miR-99a-5p, hsa-miR-215-5p, hsa-miR-615-3p, hsa-miR-98-5p, hsa-miR-149-5p, hsa-let-7b-5p, hsa-miR-106b-5p, hsa-miR-769-3p, hsa-miR-1301-3p, hsa-miR-93-5p, hsa-miR-148b-3p, hsa-miR-3176, hsa-miR-18a-5p, hsa-miR-96-5p, hsa-miR-124-3p, hsa-miR-26b-5p,
hsa-miR-32-5p, hsa-miR-155-5p

microRNA set: GO0008299 isoprenoid biosynthetic process
